Organism: Homo sapiens
Source: DGIdb

Targets (5):
- HSD17B10 (hydroxysteroid 17-beta dehydrogenase 10): DTC
- VDR (vitamin D receptor): DTC
- HPGD (15-hydroxyprostaglandin dehydrogenase): DTC
- MAPT (microtubule associated protein tau): DTC
- USP1 (ubiquitin specific peptidase 1): DTC

Compound: 2-BENZOYL-5-METHOXYBENZOQUINONE
